Gene set: anatomical cluster
Species: Danio rerio
Database: FishEnrichr library Anatomy GeneRIF Predicted zscore
Set type: genes predicted for the term from their co-expression with genes already linked to it

Genes (34):
amotl2a, angptl2b, boc, cav1, cdh2, cdon, cemip2, dusp6, enc3, fbn3, frem1b, gpc4, hmcn2, lama5, lamb1a, mdka, meis1b, mmp15b, myh10, myo1b, myo1cb, net1, notch1b, notch3, plxnb2a.1,
prdm5, ptch2, rock2a, smo, tgfb3, wls, wnt5b, yap1, zeb1b
